microRNA set: EIF3CL
Species: Homo sapiens
Database: miEAA, miRTarBase mature

microRNAs (5):
hsa-miR-155-5p, hsa-miR-16-5p, hsa-miR-3136-3p, hsa-miR-3937, hsa-miR-7155-3p
